Gene list: Bone Marrow-cd8-positive, Alpha-Beta T Cell
Species: Homo sapiens
Database: Enrichr library Tabula Sapiens
Set type: marker genes of a cell type
Resource: https://tabula-sapiens-portal.ds.czbiohub.org/

Genes (100):
- RPLP0 (ribosomal protein lateral stalk subunit P0)
- RPL6 (ribosomal protein L6)
- MT-ND1 (mitochondrially encoded NADH dehydrogenase 1)
- RPL29 (ribosomal protein L29)
- RPL18 (ribosomal protein L18)
- IL7R (interleukin 7 receptor)
- RPS2 (ribosomal protein S2)
- FTL (ferritin light chain)
- TSC22D3 (TSC22 domain family member 3)
- TMSB10 (thymosin beta 10)
- RPL3 (ribosomal protein L3)
- RPS4X (ribosomal protein S4 X-linked)
- RPL26 (ribosomal protein L26)
- RPS7 (ribosomal protein S7)
- HLA-C (major histocompatibility complex, class I, C)
- HLA-A (major histocompatibility complex, class I, A)
- MT-ATP6 (mitochondrially encoded ATP synthase 6)
- RPS23 (ribosomal protein S23)
- S100A4 (S100 calcium binding protein A4)
- RPL12 (ribosomal protein L12)
- PTMA (prothymosin alpha)
- RPS8 (ribosomal protein S8)
- RPS25 (ribosomal protein S25)
- B2M (beta-2-microglobulin)
- JUND (JunD proto-oncogene, AP-1 transcription factor subunit)
- EEF1A1 (eukaryotic translation elongation factor 1 alpha 1)
- MT-CO2 (mitochondrially encoded cytochrome c oxidase II)
- ACTG1 (actin gamma 1)
- MT-ND4 (mitochondrially encoded NADH dehydrogenase 4)
- RPS21 (ribosomal protein S21)
- NACA (nascent polypeptide associated complex subunit alpha)
- RPL9 (ribosomal protein L9)
- RPL36 (ribosomal protein L36)
- RPS29 (ribosomal protein S29)
- MYL12A (myosin light chain 12A)
- RPL41 (ribosomal protein L41)
- RPL39 (ribosomal protein L39)
- RPL11 (ribosomal protein L11)
- EIF1 (eukaryotic translation initiation factor 1)
- MT-ND3 (mitochondrially encoded NADH dehydrogenase 3)
- RPL5 (ribosomal protein L5)
- JUN (Jun proto-oncogene, AP-1 transcription factor subunit)
- RPL37A (ribosomal protein L37a)
- RPLP2 (ribosomal protein lateral stalk subunit P2)
- RPS3 (ribosomal protein S3)
- PFN1 (profilin 1)
- RPL35A (ribosomal protein L35a)
- RPS14 (ribosomal protein S14)
- RPS28 (ribosomal protein S28)
- FAU (FAU ubiquitin like and ribosomal protein S30 fusion)
- DUSP2 (dual specificity phosphatase 2)
- RPL37 (ribosomal protein L37)
- CCL5 (C-C motif chemokine ligand 5)
- RPLP1 (ribosomal protein lateral stalk subunit P1)
- TXNIP (thioredoxin interacting protein)
- RPL13A (ribosomal protein L13a)
- BTG1 (BTG anti-proliferation factor 1)
- RPL7A (ribosomal protein L7a)
- CD69 (CD69 molecule)
- RPL21 (ribosomal protein L21)
- TPT1 (tumor protein, translationally-controlled 1)
- MT-ND4L (mitochondrially encoded NADH 4L dehydrogenase)
- HLA-E (major histocompatibility complex, class I, E)
- RPS26 (ribosomal protein S26)
- MT-CYB (mitochondrially encoded cytochrome b)
- IL32 (interleukin 32)
- PTPRC (protein tyrosine phosphatase receptor type C)
- RPS24 (ribosomal protein S24)
- RPS3A (ribosomal protein S3A)
- ZFP36L2 (ZFP36 like 2 zinc finger CCCH-type)
- NKG7 (natural killer cell granule protein 7)
- HLA-B (major histocompatibility complex, class I, B)
- RPL28 (ribosomal protein L28)
- TMSB4X (thymosin beta 4 X-linked)
- ZFP36 (ZFP36 zinc finger CCCH-type)
- RPL23A (ribosomal protein L23a)
- RPL19 (ribosomal protein L19)
- GNLY (granulysin)
- RPS15A (ribosomal protein S15a)
- RPS13 (ribosomal protein S13)
- RPL32 (ribosomal protein L32)
- RPSA (ribosomal protein SA)
- GZMA (granzyme A)
- RPS6 (ribosomal protein S6)
- RPL30 (ribosomal protein L30)
- RPL8 (ribosomal protein L8)
- MT-ND2 (mitochondrially encoded NADH dehydrogenase 2)
- RPS5 (ribosomal protein S5)
- FOS (Fos proto-oncogene, AP-1 transcription factor subunit)
- MT-CO3 (mitochondrially encoded cytochrome c oxidase III)
- RPS19 (ribosomal protein S19)
- RPS27A (ribosomal protein S27a)
- RPL18A (ribosomal protein L18a)
- RPS18 (ribosomal protein S18)
- RPS15 (ribosomal protein S15)
- RPL14 (ribosomal protein L14)
- RPL34 (ribosomal protein L34)
- RPS27 (ribosomal protein S27)
- MT-ND5 (mitochondrially encoded NADH dehydrogenase 5)
- MT-CO1 (mitochondrially encoded cytochrome c oxidase I)
